# wilms tumor upregulated

Organism: Homo sapiens
Source: miEAA, Published Diseases mature

microRNAs (230):
hsa-let-7d-3p, hsa-let-7e-3p, hsa-let-7i-3p, hsa-miR-105-3p, hsa-miR-10b-5p, hsa-miR-1180-3p, hsa-miR-1181, hsa-miR-1184, hsa-miR-1185-5p, hsa-miR-1202, hsa-miR-1203, hsa-miR-1207-5p, hsa-miR-1225-3p, hsa-miR-1225-5p, hsa-miR-1226-3p, hsa-miR-1227-3p, hsa-miR-1228-5p, hsa-miR-1231, hsa-miR-1246, hsa-miR-1249-3p, hsa-miR-1252-5p, hsa-miR-1255b-5p, hsa-miR-1257, hsa-miR-1258, hsa-miR-125a-3p,
hsa-miR-125b-1-3p, hsa-miR-126-5p, hsa-miR-1260a, hsa-miR-1261, hsa-miR-1262, hsa-miR-1267, hsa-miR-1268a, hsa-miR-1269a, hsa-miR-1275, hsa-miR-1279, hsa-miR-128-3p, hsa-miR-1285-3p, hsa-miR-1286, hsa-miR-1290, hsa-miR-1303, hsa-miR-130b-5p, hsa-miR-132-5p, hsa-miR-1321, hsa-miR-134-5p, hsa-miR-135a-3p, hsa-miR-135a-5p, hsa-miR-143-5p, hsa-miR-145-5p, hsa-miR-1469, hsa-miR-1471,
hsa-miR-149-3p, hsa-miR-150-5p, hsa-miR-151a-3p, hsa-miR-152-3p, hsa-miR-1538, hsa-miR-1539, hsa-miR-154-3p, hsa-miR-185-5p, hsa-miR-186-3p, hsa-miR-186-5p, hsa-miR-187-5p, hsa-miR-18b-3p, hsa-miR-1908-5p, hsa-miR-1909-3p, hsa-miR-1909-5p, hsa-miR-1911-3p, hsa-miR-1914-3p, hsa-miR-1915-3p, hsa-miR-193b-3p, hsa-miR-194-3p, hsa-miR-197-3p, hsa-miR-199a-5p, hsa-miR-19b-3p, hsa-miR-200a-3p, hsa-miR-200b-5p,
hsa-miR-202-3p, hsa-miR-203a-3p, hsa-miR-204-5p, hsa-miR-210-3p, hsa-miR-214-3p, hsa-miR-223-3p, hsa-miR-224-5p, hsa-miR-23a-3p, hsa-miR-23b-3p, hsa-miR-25-5p, hsa-miR-26b-3p, hsa-miR-28-3p, hsa-miR-296-5p, hsa-miR-297, hsa-miR-29a-5p, hsa-miR-300, hsa-miR-301b-3p, hsa-miR-302a-3p, hsa-miR-302b-5p, hsa-miR-302c-3p, hsa-miR-302c-5p, hsa-miR-30a-3p, hsa-miR-30c-1-3p, hsa-miR-320b, hsa-miR-320c,
hsa-miR-320d, hsa-miR-328-3p, hsa-miR-330-5p, hsa-miR-337-5p, hsa-miR-339-3p, hsa-miR-339-5p, hsa-miR-342-3p, hsa-miR-346, hsa-miR-34a-5p, hsa-miR-34b-3p, hsa-miR-34b-5p, hsa-miR-369-3p, hsa-miR-369-5p, hsa-miR-373-3p, hsa-miR-376a-3p, hsa-miR-376a-5p, hsa-miR-379-3p, hsa-miR-380-3p, hsa-miR-409-3p, hsa-miR-411-3p, hsa-miR-423-3p, hsa-miR-423-5p, hsa-miR-431-3p, hsa-miR-432-5p, hsa-miR-433-3p,
hsa-miR-450a-5p, hsa-miR-452-5p, hsa-miR-483-3p, hsa-miR-484, hsa-miR-486-5p, hsa-miR-487a-3p, hsa-miR-490-3p, hsa-miR-491-5p, hsa-miR-494-3p, hsa-miR-498-5p, hsa-miR-499a-5p, hsa-miR-501-3p, hsa-miR-504-5p, hsa-miR-510-5p, hsa-miR-516a-3p, hsa-miR-516a-5p, hsa-miR-517c-3p, hsa-miR-518c-5p, hsa-miR-518e-5p, hsa-miR-518f-3p, hsa-miR-518f-5p, hsa-miR-519a-3p, hsa-miR-519c-5p, hsa-miR-519e-3p, hsa-miR-519e-5p,
hsa-miR-520a-5p, hsa-miR-520d-5p, hsa-miR-520e-3p, hsa-miR-520f-3p, hsa-miR-522-5p, hsa-miR-523-5p, hsa-miR-525-5p, hsa-miR-526a-5p, hsa-miR-526b-5p, hsa-miR-527, hsa-miR-532-3p, hsa-miR-539-5p, hsa-miR-541-5p, hsa-miR-548b-3p, hsa-miR-548b-5p, hsa-miR-548i, hsa-miR-548j-5p, hsa-miR-552-3p, hsa-miR-553, hsa-miR-556-3p, hsa-miR-573, hsa-miR-574-3p, hsa-miR-574-5p, hsa-miR-575, hsa-miR-576-3p,
hsa-miR-576-5p, hsa-miR-580-3p, hsa-miR-582-3p, hsa-miR-583, hsa-miR-587, hsa-miR-589-3p, hsa-miR-589-5p, hsa-miR-593-3p, hsa-miR-611, hsa-miR-615-3p, hsa-miR-616-3p, hsa-miR-619-3p, hsa-miR-620, hsa-miR-622, hsa-miR-624-3p, hsa-miR-625-5p, hsa-miR-626, hsa-miR-638, hsa-miR-639, hsa-miR-645, hsa-miR-647, hsa-miR-648, hsa-miR-656-3p, hsa-miR-657, hsa-miR-658,
hsa-miR-661, hsa-miR-663a, hsa-miR-665, hsa-miR-668-3p, hsa-miR-675-5p, hsa-miR-708-5p, hsa-miR-744-5p, hsa-miR-766-3p, hsa-miR-767-3p, hsa-miR-770-5p, hsa-miR-873-5p, hsa-miR-875-3p, hsa-miR-876-3p, hsa-miR-876-5p, hsa-miR-885-5p, hsa-miR-890, hsa-miR-892a, hsa-miR-920, hsa-miR-92a-1-5p, hsa-miR-92b-3p, hsa-miR-92b-5p, hsa-miR-93-3p, hsa-miR-933, hsa-miR-936, hsa-miR-938,
hsa-miR-939-5p, hsa-miR-940, hsa-miR-95-3p, hsa-miR-99a-3p, hsa-miR-99b-5p
